Organism: Homo sapiens
Source: Harmonizome dataset GeneRIF Biological Term Annotations
Set type: biological term
Association: gene-biological term associations from literature-supported statements describing functions of genes
Measurement: association by literature curation

Genes (55):
ABCB1, ABCC2, ALB, APOB, BIRC5, BRAF, CASP3, CCND1, CDH1, CDKN1A, CTNNB1, CTTN, CXCL8, CYP1A1, CYP1A2, CYP2E1, EGF, EP300, ERBB2, ERBB3, ESR2, F3, GABPA, GPER1, HIF1A,
HMOX1, HSPA1A, HSPA4, HSPA5, HSPB1, KRAS, LDLR, MAPK14, MCL1, MET, MMP9, NAT1, NAT2, NFE2L2, PLAT, PON2, PTGS2, SOD1, SP1, SRC, STMN1, STUB1, TCF7L2, TNF, TNFRSF10B,
TP53, TP73, TRPV6, TYR, VEGFA

Gene list: quercetin
A pentahydroxyflavone having the five hydroxy groups placed at the 3-, 3'-, 4'-, 5- and 7-positions. (Chemical Entities of Biological Interest Ontology, CHEBI_16243)
